# phosphate ion export across plasma membrane

Organism: Schizosaccharomyces pombe
Source: Gene Ontology annotations
Aspect: biological process
Evidence codes: IBA biological aspect of ancestor; IDA direct assay

The directed movement of phosphate ions (Pi) from inside of a cell, across the plasma membrane and into the extracellular region.

Genes annotated directly (1):
- spx2 (SPX/EXS domain-containing protein): involved in, IDA PMID:37949217; IBA

Identifier: GO:0180029
Parent terms: is a phosphate ion transmembrane transport; is a export across plasma membrane
